Organism: Escherichia coli K-12
Source: Gene Ontology annotations
Aspect: cellular component
Evidence codes: IEA electronic annotation

Genes annotated directly (1):
- hslV (peptidase component of the HslVU protease): part of, IEA

GO term: proteasome core complex
A multisubunit barrel shaped endoprotease complex, which is the core of the proteasome complex.
Identifier: GO:0005839
Synonyms: macropain
Parent terms: is a intracellular protein-containing complex; is a catalytic complex; part of proteasome complex
